Organism: Saccharomyces cerevisiae S288C
Source: Alliance of Genome Resources disease annotations
Evidence codes: IEA electronic annotation

Associated genes (1):
- CTS2 (putative chitinase): implicated via orthology, IEA based on CHIT1 (Hsa)

Further genes annotated to more specific terms (3):
- APL2 (Apl2p)
- HCM1 (Hcm1p)
- APL1 (Apl1p)

Disease: bronchiectasis
A bronchial disease that is a chronic inflammatory condition of one or more bronchi or bronchioles marked by dilatation and loss of elasticity of the walls resulting from damage to the airway wall leading to the formation of small sacs on the bronchial wall and impairment of cilia mobility in the lung. Inflammation of the bronchial wall increases mucus secretion which serves as a breeding ground for bacteria. Bronchiectasis is caused by repeated respiratory infections, immune deficiency disorders, hereditary disorders (cystic fibrosis or primary ciliary dyskinesia), mechanical factors (inhaled object or a lung tumor) or inhaling toxic substances.
Identifier: DOID:9563
Synonyms: bronchiectases; Polynesian bronchiectasis
Parent terms: is a bronchial disease
Child terms with annotated genes: Kartagener syndrome (3)
